# ventral tegmental nucleus

Organism: Mus musculus
Source: Alliance of Genome Resources curated wild-type expression
Aspect: anatomical structure

Genes expressed here (3):
- Elfn1 (leucine rich repeat and fibronectin type III, extracellular 1): (TS28, immunohistochemistry) PMID:25047565
- Gpr26 (G protein-coupled receptor 26): (TS28, RNA in situ) PMID:17363172
- Scg5 (secretogranin V): (TS28, RNA in situ) PMID:7824189

Identifier: EMAPA:35914
Parent terms: is a brainstem nucleus; part of pons
